# neurodevelopmental disorder with intellectual, visual, and language impairment

Organism: Drosophila melanogaster
Source: Alliance of Genome Resources disease annotations
Evidence codes: IEA electronic annotation

An autosomal dominant intellectual developmental disorder that is characterized by these cardinal features as well as motor delay, seizures, microcephaly, and dysmorphic features and that has material basis in heterozygous mutation in the PIP5K1C gene on chromosome 19p13.

Associated genes (1):
- sktl (skittles): implicated via orthology, IEA based on PIP5K1C (Hsa)

Identifier: DOID:0081466
Parent terms: is a autosomal dominant intellectual developmental disorder
